Highly expressed in iPSC umbilical cord blood
Rattus norvegicus, miEAA, Cellular miRNAome Highly expressed mature

microRNAs (9):
rno-miR-99b-5p, rno-miR-10a-5p, rno-miR-92b-3p, rno-miR-22-3p, rno-miR-148a-3p, rno-miR-92a-3p, rno-miR-21-5p, rno-miR-10b-5p, rno-miR-191a-5p
